Organism: Sus scrofa
Source: Gene Ontology annotations
Aspect: biological process
Evidence codes: IEA electronic annotation

Genes annotated directly (2):
- ATM (ATM serine/threonine kinase): involved in, IEA
- ATR (ATR serine/threonine kinase): involved in, IEA

GO term: establishment of RNA localization to telomere
The directed movement of RNA to a specific location in the telomeric region of a chromosome.
Identifier: GO:0097694
Synonyms: establishment of RNA localisation to telomere
Parent terms: is a establishment of RNA localization
